Cell type: Monocytes, Spleen
Species: Homo sapiens
Database: singleCellBase
Papers: Monocyte-derived IL-1 and IL-6 are differentially required for cytokine-release syndrome and neurotoxicity due to CAR T cells | scRNA-seq assessment of the Human lung, spleen, and esophagus tissue stability after cold preservation
Tissue: Spleen

Markers, PMID 29808007 (2):
- CD14 (CD14 molecule)
- CLEC4E (C-type lectin domain family 4 member E)

Markers, PMID 31892341 (3):
CD14, VCAN, FCN1
